G-protein beta/gamma-subunit complex
Saccharomyces cerevisiae S288C, Gene Ontology annotations

The heterodimer formed by the beta and gamma subunits of a heterotrimeric G protein, which dissociates from the alpha subunit upon guanine nuclotide exchange.

Identifier: GO:0031680
Synonyms: G-beta/G-gamma complex
Parent terms: is a protein-containing complex; part of cytoplasm
Aspect: cellular component
Evidence codes: IDA direct assay; IGI genetic interaction; IPI physical interaction

Genes annotated directly (2):
- STE18 (Ste18p): part of, IDA PMID:8417317; IGI with STE4 PMID:8417317; IPI PMID:8417317; IPI with STE4 PMID:8649369; 1 more
- STE4 (G protein subunit beta): part of, IDA PMID:8417317; IGI with STE18 PMID:8417317; IPI PMID:8417317; IPI with STE18 PMID:8649369; 1 more
